Organism: Homo sapiens
Source: Enrichr library DepMap WG CRISPR Screens Broad CellLines 2019
Set type: genes whose CRISPR knockout reduces the fitness of a cancer cell line
Resource: https://depmap.org/

Genes (298):
MRPL51 TAF12 TSC22D2 ZNF133 PRR15L BRD2 PEX6 NAGLU MDC1 STRA13 ATP5PF PXN KDSR H2BC10 MRPS2 DDN MRPL23 BTBD17 MINDY2 DNAJA1 VDAC1 GAS2L2 USH1G WDR59 SET
RFFL FBXW11 C12orf56 CCDC137 HEXIM1 ACSL3 SACK1H H2BC18 TLCD1 ATP5PO COX18 TMEM97 EMC6 OR2A1 LINC02875 ATP5PB MRPL37 SCYL1 RAC3 CKS1B POLG SLC35G6 CFAP97D1 CA7 BIRC6
GTF2F1 SOCS3 OGFOD1 OGDH CAMLG ATIC CLK2 H2BC15 STN1 LARP1 ATXN7L3 C6orf15 CCNC PEX2 H2AC14 NPIPA5 ATXN10 UMPS NSUN4 MTRF1L LARP4 PTTG1 MRPS30 DPPA5 HJV
SMUG1 UPF3A FOXM1 CCDC107 MRPL22 YPEL1 ZNF74 CBLN1 RPS10 KLHDC8A TEFM TMEM41B TUBA1A MED31 DOLPP1 BRD8 GTF3C3 MARCHF9 COX4I1 POLR1G COX6A1 CHTOP CARS2 GOLGA8N RBFA
ARHGAP9 SMARCA4 BRMS1 ILK DNM1 TBP NOA1 ACOX1 PAGR1 SUCO TEAD4 VPS37C TWF1 CCDC51 DNMT1 CTNNA1 IDH3A SNRPB2 SPAG5 RAB11A RFK METTL23 SUPT20H TEAD3 RAB18
IER3IP1 NDUFS3 DFFB PEX5 PA2G4 PRODH ZNF335 ANKRD17 SYVN1 ADAR TAF4 NDUFC2 HSD17B4 KIF20A MTG1 DHX29 NDUFS1 VPS4A MRPL47 TMEM242 PIGS PEX10 TAPT1 UQCC2 TUBD1
SHE KIF20B COQ5 ST20 YWHAZ JHY MRPL44 TOMM70 DIDO1 TBC1D29P EED COA6 PDE12 TPM2 MRPL24 FIS1 PFDN4 ATP5F1A MRPL1 H2AC18 DPPA2 PYURF OGFR VPS72 RPL13A
MT1G TMEM167A CEP55 TPBGL GTF2H2 EMC2 DDX39B KRT18 UBE2Z DDX28 MRPS28 HAPLN2 COA5 CASC3 SMAGP RPUSD3 RRAGA MAD2L1BP ADNP COX11 KRTCAP2 PIK3CA NUFIP1 UBE2Q1 AHCYL1
OPA1 LIMS1 PLEKHN1 UQCC1 SMG8 RBX1 TADA1 MRPL58 MT2A ARPC2 EP300 CTNND1 TAF5L PAICS LIN54 DERL2 GART NT5C3B TRIT1 LSM10 CLPB TRIM49C SLC39A10 CDH5 HAX1
TMT1A TADA2B SREBF1 DARS2 RNF25 CREBBP ZNF24 ITGA3 DNAJC13 ATP5MG ENSA H3-3B CYP4F11 MAEA WDR54 IRS2 NDUFB7 C17orf58 CWC25 PEX1 TBL1XR1 TRIM48 KCTD10 HSPA8 BRIP1
ATP6V0D1 VCPIP1 CAND1 CYB5B SLC3A2 GABPB2 RPUSD4 PSPC1 ABCG1 PALB2 GCSH NDUFS8 NAMPT UTP6 CTDSP2 EIF3J WDR83OS H2AC7 PEX26 REXO2 PEX14 MRPS18C SDF2L1 YIPF5 TAF3
MMP10 MTRNR2L1 DDX19B SLBP COA3 TEPSIN TAF6L UBE2O COX10 XYLT2 MTERF4 NPM3 NDUFAF1 GOLGA6L6 FSAF1 LST1 KRTAP5-9 GATC CTU1 PFAS ZBTB39 INO80B MRPL46

Gene list: TE-1
